Phenotype: lepidotrichium
Organism: Danio rerio
Source: ZFIN single-gene phenotypes, by affected structure or process
Aspect: zebrafish anatomy
Dermal bone that is rod-like, formed and usually contained in a fin membrane, and jointed to or adjacent to distal radials. They are bilaterally paired.  Lepidotrichia are formed from paired hemitrichia surrounding actinotrichia. There are usually two more lepidotrichia than distal radials.
Identifier: ZFA:0001554
Synonyms: fin ray; lepidotrichia
Parent terms: is a dermal bone
Child terms with annotated genes: dorsal fin lepidotrichium (4); anal fin lepidotrichium (6); caudal fin lepidotrichium (20); pectoral fin lepidotrichium (7); pelvic fin lepidotrichium (3); lepidotrichium segment (6)

Genes whose perturbation gives this phenotype (17):
- lof: (increased length) lof<t2/+> ZDB-PUB-970108-4; (increased length) lof<dt2/+> ZDB-PUB-970210-21
- vav2 (vav guanine nucleotide exchange factor 2): (structure) vav2<ty127/+> ZDB-PUB-970210-21
- edar (ectodysplasin A receptor): (malformed) edar<dt1248/dt1248> (TL) ZDB-PUB-081008-12; (malformed) edar<te370f/te370f> (TU) ZDB-PUB-081008-12
- jam3b (junctional adhesion molecule 3b): (decreased length) jam3b<utr8e1/utr8e1> (AB) ZDB-PUB-210504-1; (decreased length) jam3b<vp8re2/vp8re2> (WIK) ZDB-PUB-210504-1
- gja1b (gap junction protein alpha 1b): (shortened) gja1b<dmh35/+> ZDB-PUB-170825-12
- slc12a7a (solute carrier family 12 member 7a): (morphology) slc12a7a<dmh39/+> ZDB-PUB-190902-23; (increased thickness) slc12a7a<dmh39/+> ZDB-PUB-190902-23; (fractured) slc12a7a<dmh39/dmh39> ZDB-PUB-190902-23; 1 more
- sh3pxd2b (SH3 and PX domains 2B): (accumulation dorsal fin distal radial Collagen) sh3pxd2b<zf3422/zf3422> (AB) ZDB-PUB-201126-3
- col22a1 (collagen, type XXII, alpha 1): (fin fold actinotrichium mislocalised) col22a1<j131/j131>; y1Tg/y1Tg ZDB-PUB-090616-31
- col1a1a (collagen, type I, alpha 1a): (deformed) col1a1a<dc124/+> (AB) ZDB-PUB-180418-64; (increased thickness) col1a1a<dc124/+> ZDB-PUB-110425-4; (decreased mass density) col1a1a<tt281/tt281> ZDB-PUB-120410-3
- evx1 (even-skipped homeobox 1): (joint absent) evx1<i232/i232> (TL) ZDB-PUB-110518-28; (undivided) evx1<i232/i232> (TL) ZDB-PUB-110518-28
- kcnj13 (potassium inwardly rectifying channel subfamily J member 13): (increased length) kcnj13<dhi2059Tg/+> ZDB-PUB-200618-4; (increased length) kcnj13<wpr24e1/+>; kcnj13<dhi2059Tg/+> ZDB-PUB-200618-4; (increased length) kcnj13<dhi2059Tg/+>; nu12Tg ZDB-PUB-200618-4
- bmp1a (bone morphogenetic protein 1a): (undulate) bmp1a<tm317a/tm317a> ZDB-PUB-120410-3; (broken) bmp1a<tm317a/tm317a> ZDB-PUB-120410-3; (fused with lepidotrichium) bmp1a<tm317a/tm317a> ZDB-PUB-120410-3; 1 more
- hhip (hedgehog interacting protein): (increased amount) hhip<tc256d/tc256d> ZDB-PUB-970210-21
- kcnk5b (potassium two pore domain channel subfamily K member 5b): (structure) kcnk5b<ty86d/+> ZDB-PUB-970210-21; (increased length) kcnk5b<ty86d/+> ZDB-PUB-970108-4; (increased branchiness) kcnk5b<ty86d/+> ZDB-PUB-970108-4; 1 more
- lrp5 (low density lipoprotein receptor-related protein 5): (proximal side bifurcated) lrp5<biu102/biu102> (AB) ZDB-PUB-220921-10
- dll4 (delta like canonical Notch ligand 4): (shortened) dll4<dmh33/+> ZDB-PUB-170825-12; (shortened) dll4<dmh20/+> ZDB-PUB-170825-12; (shortened) dll4<dmh34/+> ZDB-PUB-170825-12; 1 more
- eda (ectodysplasin A): (morphology) eda<dt1261/dt1261> (TL) ZDB-PUB-081008-12; (malformed) eda<dt1261/dt1261> (TL) ZDB-PUB-081008-12

Further genes annotated to more specific terms (21):
aqp3a cdkl5 col9a1c dml golgb1 hoxa13a hoxa13b hoxb13a hoxc13a kremen1 lef1 prkcz rspo2 slc43a2a sp7 tbx5a tmem38b trpm7 unm_mh18 waslb wnt16
